Organism: Danio rerio
Source: FishEnrichr library GO Biological Process 2018
Set type: genes annotated to a Gene Ontology biological process

Genes (46):
- rab24 (RAB24, member RAS oncogene family)
- rab27b (RAB27B, member RAS oncogene family)
- usp6nl (USP6 N-terminal like)
- stx3a (syntaxin 3a)
- arl4d (ARF like GTPase 4D)
- rab31 (RAB31, member RAS oncogene family)
- rab10 (RAB10, member RAS oncogene family)
- rab27a (RAB27A, member RAS oncogene family)
- rab12 (RAB12, member RAS oncogene family)
- rab38c (RAB38c, member of RAS oncogene family)
- rab13 (RAB13, member RAS oncogene family)
- ipo11 (importin 11)
- abrab (actin binding Rho activating protein b)
- rab25b (RAB25, member RAS oncogene family b)
- vps28 (VPS28 subunit of ESCRT-I)
- nxt2 (nuclear transport factor 2-like export factor 2)
- si:dkey-16l2
- nup214 (nucleoporin 214)
- rab41 (RAB41, member RAS oncogene family)
- rasef2 (RAS and EF-hand domain containing 2)
- arf6a (ARF GTPase 6a)
- vps29 (VPS29 retromer complex component)
- tnpo3 (transportin 3)
- rab15 (RAB15, member RAS oncogene family)
- zgc:77650 (zgc:77650)
- rab38b (RAB38b, member of RAS oncogene family)
- rab25a (RAB25, member RAS oncogene family a)
- rab36 (RAB36, member RAS oncogene family)
- stx2b (syntaxin 2b)
- sar1b (secretion associated, Ras related GTPase 1B)
- rab20 (RAB20, member RAS oncogene family)
- rab23 (RAB23, member RAS oncogene family)
- ipo13b (importin 13b)
- dnajc27 (DnaJ heat shock protein family (Hsp40) member C27)
- stx5a (syntaxin 5A)
- nup107 (nucleoporin 107)
- rab2a (RAB2A, member RAS oncogene family)
- stx2a (syntaxin 2a)
- rab30 (RAB30, member RAS oncogene family)
- vps35 (VPS35 retromer complex component)
- vps25 (vacuolar protein sorting 25 homolog)
- vps26bl (vacuolar protein sorting 26 homolog B, like)
- rab14 (RAB14, member RAS oncogene family)
- abraa (actin binding Rho activating protein a)
- si:dkey-13a21
- rab14l (RAB14, member RAS oncogene family, like)

Set: si:ch211-266k8
